Organism: Mus musculus
Source: DoRothEA, low-confidence levels D and E
Confidence scale: A (highest, curated) to E (lowest, predicted from motifs or co-expression)

Confidence D, negative mode of regulation (5):
Bcl2, Bglap, Bglap2, Bglap3, Cdh2

Confidence D, positive mode of regulation (5):
Abcg3 Ibsp Nkx3-1 Sod1 Spp1

Transcription factor: Msx2 (msh homeobox 2)
